# deoxyribonuclease activity

Organism: Homo sapiens
Source: Harmonizome dataset GO Molecular Function Annotations 2015
Set type: molecular function

Catalysis of the hydrolysis of ester linkages within deoxyribonucleic acid. (Gene Ontology, GO_0004536)

Genes (57):
NEIL1, ERCC5, DFFB, MUS81, TATDN2, NEIL2, EXO5, DNASE1L3, TATDN1, ZRANB3, RAD51C, DNASE1L1, MAP1S, DNASE1, APLF, DICER1, SETMAR, XRCC3, ALKBH1, TATDN3, RAD1, TREX1, DNASE2B, TREX2, DNASE1L2,
NEIL3, MRE11, DCLRE1C, ENDOV, ERCC1, MBD4, GEN1, TEFM, MGME1, MEIOB, RPS3, DCLRE1A, DNA2, SLX4, HMGA2, DNASE2, ISG20, APEX1, EXO1, FEN1, APTX, NTHL1, NME1, POLD1, RAD50,
FAN1, APEX2, RAD9A, SMUG1, RBBP8, OGG1, ERCC4

Link: http://amigo.geneontology.org/amigo/term/GO:0004536
